# AEN

Organism: Homo sapiens
Source: miEAA, miRTarBase mature

microRNAs (58):
- hsa-miR-6771-3p
- hsa-miR-6512-3p
- hsa-miR-6829-3p
- hsa-miR-193b-5p
- hsa-miR-4756-5p
- hsa-miR-4524a-3p
- hsa-miR-6799-5p
- hsa-miR-2110
- hsa-miR-6720-5p
- hsa-miR-6836-3p
- hsa-miR-491-5p
- hsa-miR-7977
- hsa-miR-6791-3p
- hsa-miR-4441
- hsa-miR-1292-3p
- hsa-miR-766-3p
- hsa-miR-6125
- hsa-miR-25-3p
- hsa-miR-186-5p
- hsa-miR-367-3p
- hsa-miR-1321
- hsa-miR-4725-3p
- hsa-miR-4453
- hsa-miR-26b-5p
- hsa-miR-6134
- hsa-miR-769-5p
- hsa-miR-3689d
- hsa-miR-3672
- hsa-miR-4739
- hsa-miR-7703
- hsa-miR-4794
- hsa-miR-665
- hsa-miR-6778-3p
- hsa-miR-664a-5p
- hsa-miR-508-5p
- hsa-miR-211-3p
- hsa-miR-6849-3p
- hsa-miR-6808-5p
- hsa-miR-4493
- hsa-miR-6864-3p
- hsa-miR-92b-3p
- hsa-miR-24-3p
- hsa-miR-92a-3p
- hsa-miR-6754-5p
- hsa-miR-6783-5p
- hsa-miR-4538
- hsa-miR-32-5p
- hsa-miR-363-3p
- hsa-miR-383-3p
- hsa-miR-5680
- hsa-miR-4786-5p
- hsa-miR-6851-5p
- hsa-miR-4325
- hsa-miR-4270
- hsa-miR-4284
- hsa-miR-4524b-3p
- hsa-miR-6780b-5p
- hsa-miR-4271
